hsa-miR-664b-3p
Homo sapiens, DIANA-TarBase v9

Targets supported by HITS-CLIP (915):
AAK1, AARS1, ABAT, ABCD4, ABCE1, ABCF2, ABCF2-H2BK1, ABI2, ABRAXAS2, ABTB1, ABTB3, ACACA, ACAT1, ACTN2, ACVR2A, ACVR2B, ADAM10, ADAM22, ADAM32, ADAMTS9, ADCY5, ADD2, ADD3, ADGRG1, ADGRV1,
ADK, ADNP, AFDN, AFF1, AFF4, AFTPH, AGA, AGGF1, AGO3, AGRN, AHCYL1, AHCYL2, AJM1, AK6, AKAP6, AKAP9, ALCAM, ALDH5A1, ANK2, ANK3, ANKFY1, ANKIB1, ANKRD17, ANKRD26, ANKRD28,
ANKS1B, ANXA6, AP1AR, AP1G1, APC, AQP4, AQR, ARAP2, ARB2A, ARF4, ARFGEF1, ARFGEF3, ARHGAP20, ARHGAP29, ARHGEF17, ARHGEF33, ARID1B, ARID2, ARK2N, ARL14EP, ARL5B, ARMC1, ARMC8, ARMCX3, ARPP21,
ARX, ASH1L, ASPA, ASRGL1, ATG13, ATG2B, ATP11A, ATP1A1, ATP1A2, ATP2B1, ATP2B4, ATP6V1C1, ATP6V1E1, ATP6V1H, ATP8A1, ATPAF1, ATRNL1, ATRX, ATXN2, AVL9, B4GALT6, BAG5, BAZ1B, BAZ2B, BIRC6,
BLTP1, BMP2K, BOD1L1, BPGM, BPTF, BRAF, BRINP3, BTG1, BZW2, C1GALT1C1, C1S, C8orf44-SGK3, CACNA2D3, CACNB4, CADM2, CADPS, CALD1, CALN1, CALR, CAMK2G, CAMSAP2, CAMTA1, CAND1, CANX, CAPZA1,
CARF, CARNMT1, CASK, CASQ1, CBLN1, CC2D1B, CCDC80, CCNB1, CDC42BPA, CDH10, CDH11, CDH6, CDK17, CDK6, CDKL2, CDS1, CEBPG, CEBPZ, CELSR2, CEP120, CEP15, CEP170, CEP350, CEP97, CGNL1,
CHD6, CHD8, CHD9, CHMP1B, CHTOP, CLASP2, CLSTN3, CLTC, CNKSR2, CNR1, CNTN1, CNTNAP2, COL11A1, COL1A2, COPA, COPB2, COQ3, COX5A, CPD, CREB1, CREBBP, CRTAC1, CRY2, CSE1L, CSMD1,
CSMD3, CSRNP2, CSRNP3, CSTF2T, CTDSPL, CTNNB1, CUX1, CWC27, CYFIP2, DAAM1, DCAF6, DCLK1, DCN, DDHD1, DDX17, DDX3X, DDX3Y, DDX42, DDX50, DENND4A, DES, DHX15, DHX9, DIP2B, DIPK1A,
DIRAS2, DKK3, DLC1, DLG1, DMD, DNAJC6, DNER, DNHD1, DNM1, DNM3, DNMBP, DOCK10, DOCK3, DOCK4, DOCK9, DOP1A, DPYSL3, DRC4, DST, DTNA, DTNB, DTX3, DUS4L-BCAP29, DUSP6, DYNC1H1,
DYNC1LI2, E2F3, EAPP, ECPAS, EED, EFR3A, EGLN1, EHBP1, EIF1B, EIF3B, EIF4A2, EIF4EBP2, EIF4G3, EIF4H, EIF5, EIF5A, EIF6, ELAVL4, ELF2, ELP2, EMC7, ENC1, ENSG00000261582, ENSG00000264058, ENSG00000267699,
ENSG00000283515, ENSG00000283782, ENSG00000284946, ENSG00000285000, ENSG00000285130, ENSG00000285304, ENSG00000287856, ENSG00000288637, ENSG00000290315, ENSG00000290318, ENY2, EP400, EPB41L1, EPB41L3, EPG5, EPHA4, EPHA5, EPN2, ERGIC2, ERH, ERVK3-1, ESYT1, ETFA, ETNPPL, FAHD2A,
FAM135A, FAM161B, FAM168A, FAM171A1, FAR1, FAT3, FAT4, FBXL17, FBXO8, FBXW2, FBXW7, FCHSD2, FDFT1, FEM1B, FEZ1, FGF2, FGL2, FH, FIG4, FILIP1L, FKBP5, FLCN, FLOT1, FLT1, FMN1,
FN1, FNDC3A, FRA10AC1, FRS2, FRYL, FUT8, FZD3, G3BP1, GABRA4, GABRG1, GABRG2, GAS7, GATAD2B, GEMIN2, GET1, GGNBP2, GINM1, GJA1, GMFB, GMPR2, GMPS, GNAZ, GOLGB1, GOLM2, GPKOW,
GPRASP1, GRAMD1B, GRIA4, GRIN1, GRIN2A, GSKIP, GSPT2, GTF2A1, GTF2E1, GTF2IRD1, GUCY1B1, HADHB, HBS1L, HDGFL2, HEATR5B, HECTD1, HECW1, HERC1, HERC2, HERPUD1, HEXB, HIVEP1, HK1, HMGN4, HNRNPA3,
HNRNPH2, HOOK3, HP1BP3, HRH2, HS3ST4, HSPA12A, HSPA2, HTRA1, IBTK, ICA1, IFT80, IGF1R, IL6ST, ILDR2, IMP4, INCENP, INPP4A, INTS6, IPO5, IQCJ-SCHIP1, ITPR1, IVNS1ABP, IWS1, JAK1, JAZF1,
JUN, KALRN, KANSL1L, KBTBD3, KCND3, KCNK2, KCNMA1, KCNN2, KDM1A, KDM3B, KDM6A, KIAA0825, KIF1A, KIF21A, KIF2A, KIF5A, KLHDC1, KLHL42, KMT2C, KPNA4, KRCC1, KRT222, LAMA2, LARP4, LCOR,
LDLR, LDLRAD4, LGMN, LIMCH1, LMO7, LMTK1, LMTK2, LPGAT1, LPP, LRFN5, LRP1, LRRTM2, LRRTM3, LRSAM1, LSM14A, LSM14B, LTAP1, LTBP1, LYST, MACF1, MACO1, MAN2A1, MAP1A, MAP1B, MAP2K1,
MAP3K2, MAP3K7, MAP4, MAP4K5, MAPT, MARCKS, MARF1, MAST4, MATR3, MBD5, MCM4, MCM6, MDGA2, MDM2, MECOM, MED12L, MED24, MED30, MED4, MEN1, MESP1, MET, MFN2, MFSD6, MGA,
MIA3, MICAL2, MICU3, MIGA1, MKLN1, MKRN1, MKX, MMD, MOB4, MON2, MORF4L1, MPDZ, MRPS22, MRTFB, MT-ATP6, MTDH, MTHFD1, MTHFD1L, MTIF2, MTMR4, MTPN, MTURN, MTX2, MYCBP2, MYLK,
MYO5A, MYO9A, NAA15, NAGLU, NAP1L1, NAPA, NARF, NAV1, NBAS, NBEA, NCAM2, NCBP3, NCOA4, NDFIP1, NDN, NDRG1, NDUFA12, NDUFAF4, NDUFB3, NDUFS1, NECAB1, NEDD4L, NEFM, NELL2, NEMF,
NEO1, NFAT5, NGLY1, NLGN4Y, NLK, NOL8, NOP10, NOVA1, NPAT, NPEPL1, NPEPPS, NPTX2, NRXN1, NSF, NSMCE3, NT5C3A, NTRK2, NUAK1, NUDT15, NUP54, NUP93, NXPH3, ODF2, OGA, OGT,
OLFM1, OLFML2A, OPTN, OSBP, OSBPL9, OTOGL, OTULIN, P3R3URF-PIK3R3, PACSIN1, PAK1, PAK1IP1, PAK2, PALLD, PALM, PALM2AKAP2, PAN2, PAPSS1, PAPSS2, PARD3B, PARN, PAXBP1, PBRM1, PCDH17, PCDH7, PCDH8,
PCDH9, PCDHGA1, PCDHGA10, PCDHGA11, PCDHGA12, PCDHGA2, PCDHGA3, PCDHGA4, PCDHGA5, PCDHGA6, PCDHGA7, PCDHGA8, PCDHGA9, PCDHGB1, PCDHGB2, PCDHGB3, PCDHGB4, PCDHGB5, PCDHGB6, PCDHGB7, PCDHGC3, PCDHGC4, PCDHGC5, PDCD4, PDE6D,
PDHA1, PDPR, PDS5B, PDXP, PEX10, PFKP, PGM1, PHF10, PHF3, PHF6, PHIP, PHLPP1, PIAS1, PIAS2, PIK3CG, PIK3IP1, PIK3R3, PIK3R4, PIP4K2A, PKIA, PKN2, PLA2G6, PLCH1, PLEKHA2, PLP1,
PLXNA4, PLXNB1, PNISR, POGLUT1, POLR2B, POMGNT2, POU3F3, PPFIA1, PPHLN1, PPIP5K2, PPM1E, PPP1CB, PPP1CC, PPP1R12B, PPP1R21, PPP2R1A, PPP2R1B, PPP2R2A, PPP2R2B, PPP2R5C, PPP4R3A, PPP5C, PPP6R1, PPP6R3, PRDM2,
PREB, PRICKLE2, PRKAA1, PRKCE, PRR14L, PRRC2C, PRSS23, PSD, PSIP1, PSMD10, PSMG1, PTGES3, PTGR3, PTK2B, PTPN4, PTPRA, PTPRD, PTPRJ, PTPRR, PUF60, PUM1, PUM2, PURA, PUS7L, PYGB,
QKI, RAB18, RAB22A, RAB39B, RAB3C, RAB5B, RAD21, RAD50, RAF1, RAPGEF1, RAPGEF2, RASA1, RASD1, RBM12, RBM12B, RBM19, RBM24, RBM39, RBMXL1, RCOR3, RDX, REPS1, REST, RGS4, RHOA,
RIF1, RILPL1, RIMS1, RMND1, RNF10, RNF144A, RNF214, RNF4, RNMT, ROBO2, ROCK2, RORB, RPGRIP1L, RPL4, RPRD1A, RPS3A, RPS5, RPS6KA5, RRAGD, RSBN1, RSF1, RTF1, RTKN, RUNX1T1, RYR2,
SAMD12, SBNO1, SCAF8, SCAI, SCFD1, SCHIP1, SCIN, SCN1A, SCN3A, SCP2, SEC14L1, SEC24C, SEC63, SECISBP2L, SEL1L, SELENOF, SEM1, SEMA3C, SEMA4F, SENP6, SEPTIN11, SEPTIN7, SERPINF1, SESN1, SET,
SETX, SF1, SF3B3, SGIP1, SGK3, SH3BP2, SHROOM4, SIPA1L1, SIPA1L2, SLC12A4, SLC1A1, SLC25A11, SLC25A28, SLC25A33, SLC35E3, SLC38A1, SLC3A2, SLC44A1, SLC4A10, SLC4A1AP, SLC9A6, SLC9A7, SLIT2, SLITRK2, SLITRK4,
SMAD1, SMAD4, SMAD9, SMARCA1, SMARCA2, SMARCAD1, SMARCC2, SMC2, SMG7, SMS, SNAP23, SND1, SNRPB2, SNX16, SNX27, SNX30, SON, SORCS1, SPAST, SPATA20, SPEN, SPIRE1, SPOP, SPTAN1, SPTBN1,
SQLE, SRP19, SRRM2, SRSF2, SRSF5, SSH2, ST13, STAM, STAU2, STRN, STT3A, STX12, STX16-NPEPL1, SUCLA2, SUGT1, SUPT5H, SUZ12, SV2B, SYNE3, TAF9B, TAFA2, TAX1BP1, TBC1D12, TBC1D15, TBC1D9,
TBK1, TBL1XR1, TCAIM, TCN2, TCP1, TENM1, TENM2, TENM3, TET2, TFCP2, TGFB1I1, THADA, TIAM1, TIAM2, TJP1, TLCD4, TM2D2, TMCO4, TMED7, TMED9, TMEM106B, TMEM135, TMEM168, TMEM208, TMPO,
TOB1, TP53BP1, TPR, TPRG1L, TRAPPC11, TRIM2, TRIM28, TRIM37, TRIM59-IFT80, TRMT10C, TRMT11, TRMT13, TRPM7, TSR1, TSTD1, TUBB4B, TUBG2, TWF1, UBA1, UBAP2, UBE2G1, UBE2Q2, UBQLN2, UBR3, UBR5,
UCK2, UNC13C, UNC5D, UQCC1, UQCRFS1, USP25, USP34, USP9X, USP9Y, UTP14C, UTP18, UTP3, UTRN, VCP, VIM, VMP1, VPS13A, VPS33B, VPS36, VWA5A, WAC, WASHC4, WDFY3, WDR17, WDR26,
WDR43, WDR44, WDR47, WDR75, WDR77, XPO1, XRCC5, XRCC6, XRN1, XRN2, XYLT2, YEATS2, YOD1, YPEL4, YWHAE, ZBTB18, ZBTB7C, ZC3H6, ZC3H7A, ZC3HAV1, ZEB2, ZFAND5, ZFR, ZFYVE16, ZMYM4,
ZMYND11, ZMYND8, ZNF121, ZNF148, ZNF212, ZNF280D, ZNF292, ZNF407, ZNF462, ZNF626, ZNF711, ZSWIM1, ZWILCH, ZYG11B, ZZZ3
